# absent palatoquadrate

Organism: Xenopus laevis
Source: Xenbase phenotype annotations

Absence of palatoquadrate.

Genes whose perturbation gives this phenotype (2):
- sobp.L (sine oculis binding protein homolog L homeolog): CRISPR PMID:34414417
- sobp.S (sine oculis binding protein homolog S homeolog): CRISPR PMID:34414417

Identifier: XPO:0125857
Synonyms: missing palatoquadrate
